# RO3200567-000

Organism: Homo sapiens
Source: Probes & Drugs

Targets (8):
- TNK1 (tyrosine kinase non receptor 1): inhibitor; biochemical pActivity 5.98
- MAPK14 (mitogen-activated protein kinase 14): biochemical pActivity 5.69; cellular pActivity 5.89
- TNK2 (tyrosine kinase non receptor 2): inhibitor; biochemical pActivity 6.0
- FER (FER tyrosine kinase): inhibitor; biochemical pActivity 5.92
- GAK (cyclin G associated kinase): inhibitor; biochemical pActivity 5.83
- ERCC2 (ERCC excision repair 2, TFIIH core complex helicase subunit): inhibitor; biochemical pActivity 5.77
- PIK3CA (phosphatidylinositol-4,5-bisphosphate 3-kinase catalytic subunit alpha): inhibitor; biochemical pActivity 6.55
- CDK7 (cyclin dependent kinase 7): inhibitor; biochemical pActivity 5.76
